# actin filament severing

Organism: Bos taurus
Source: Gene Ontology annotations
Aspect: biological process
Evidence codes: IBA biological aspect of ancestor; IDA direct assay; IEA electronic annotation; ISS sequence or structural similarity

The process in which an actin filament is broken down into smaller filaments.

Genes annotated directly (4):
- FMNL1 (formin like 1): involved in, IEA
- GSN (gelsolin): involved in, IBA; IEA
- SCIN (scinderin): involved in, IDA PMID:15686479; IEA; IBA
- VIL1 (villin 1): involved in, ISS; IBA

Genes annotated directly: involved in, IBA (7):
- SVIL (supervillin)
- AVIL (advillin)
- CAPG (capping actin protein, gelsolin like)
- CFL2 (cofilin 2)
- CFL1 (cofilin 1)
- DSTN (destrin, actin depolymerizing factor)
- VILL (villin like)

Further genes annotated to more specific terms (2):
GMFB GMFG

Identifier: GO:0051014
Synonyms: F-actin severing
Parent terms: is a actin filament-based process
Child terms with annotated genes: actin filament debranching (2)
